Organism: Homo sapiens
Source: ChEA3, ARCHS4 co-expression library
Content: the 300 genes whose expression follows the factor's most closely across public RNA-seq samples

Co-expressed genes (300):
EPHA2, TNFRSF12A, HMGA1, ITGA3, DRAP1, TRBVA, CAPN2, NT5E, PXN, PHLDA2, ACTN1, ACTN4, S100A16, MYOF, NIBAN2, CCN1, COL13A1, LRRC59, PKM, TUBB6, SYDE1, PHLDA1, PLP2, CAVIN3, SMAD3,
CDCP1, PVR, XAGE1A, ANLN, ERRFI1, RHOC, EXT1, LMNA, BCAR3, VEGFC, MYO1C, NCEH1, CAVIN1, FRMD6, PLEC, PSMD2, CDC42EP1, TPM4, CCND1, IRAK1, PPP1R14B, ANXA2, S100A6, FKBP1A, ITGA2,
CAV1, FOXD1, MYEOV, AMOTL2, AKT1S1, TXNRD1, TGFA, TRAM2, CD151, SMTN, LMNB2, PLEK2, APOBEC3B, XAGE1B, BCL9L, RIN1, TPD52L2, SHB, PLAU, EHD2, CEP55, PLIN3, CORO1C, NACC1, DAP,
CD59, LOXL2, CDC42EP2, SDC4, TOMM34, ITPR3, ITGB1, EIF5A, CTNNAL1, FOXM1, WDR1, BCAR1, OSMR, GNG12, DKK1, VIM, MAP2K3, KRTAP2-3, MYH9, TUBB4B, SH3GL1, BMAL2, PALM2AKAP2, PYGB, SHC1,
RAB1B, PDLIM7, EIF4G1, TSPAN4, FLII, F2RL1, SLCO4A1, ARHGDIA, ARHGAP29, DNMBP, RPS6KA4, EHD4, LGALS1, PLOD3, DVL1, NRP1, PFKP, TRIP10, ATAD3A, ALDH1A3, ASPH, CKAP4, TOR4A, MARCHF4, RAB11FIP5,
RANGAP1, TACSTD2, FLNA, GIPC1, KIRREL1, SQSTM1, NCOR2, PRSS23, TM4SF1, S100A11, ANXA5, FLNB, SZRD1, MPRIP, NHERF2, SLC16A3, MET, SLC52A2, SMURF2, ADAM9, MICAL2, ARSJ, CRIM1, STIP1, SPHK1,
CLDN4, HPCAL1, S100A10, CENPB, PDLIM4, UAP1, EIF6, TGFB1I1, CAV2, CFL1, LASP1, H2AX, SLC4A2, DUSP5, SF3B4, ANKRD52, VARS1, PLOD1, IQGAP3, SLC20A1, CAPNS1, KIFC1, YKT6, SRPX, GANAB,
AFAP1, UBE2S, LDLR, VASN, FGFRL1, TRNP1, POFUT1, SH3BP4, E2F7, APCDD1L, WWTR1, EVA1A, PLAUR, FOXL1, SART1, INF2, BOP1, LIF, SLC7A1, CST4, PRKCSH, FGF5, FZD8, MGAT4B, CLCF1,
SEC61A1, INCENP, SPRY4, DAPK3, CST2, AP1S1, ADRM1, EMP1, LAMB3, ERF, TPX2, RRS1, TRIO, KIFC3, TGM2, KDELR2, UBE2Z, ELK3, GAPDH, STEAP3, HNRNPUL1, TMEM158, ADORA2B, EVC, NCLN,
LGALS3BP, P4HB, CD44, U2AF2, PHF19, ADAM15, AJUBA, CRTAP, CST1, TRIP6, HDGF, MYADM, DCBLD2, HM13, GALNT2, PTPN23, LRRC8A, ZDHHC5, ICMT, CLIC1, MMP14, DUSP4, WNT5B, RRBP1, NOC2L,
PES1, SCAF1, GAS6, PPIF, MCFD2, FERMT1, AP2S1, PTTG1IP, QSOX1, GPR39, HBEGF, MICALL1, PDAP1, RRAS, GPRC5A, TMEM171, NFIC, CCDC124, GJB3, LDHA, NOL6, TBC1D2, IRS1, TAX1BP3, KLHL21,
S100A3, RNH1, RAB35, PARVA, SPATS2L, RIPK4, SLC43A3, IQCJ-SCHIP1, CCDC86, NR1D1, IGFBP4, TK1, CTNNA1, GADD45A, HGS, ZNF598, PXDC1, PLCB3, RAB34, BAG3, CALU, SPANXB1, SPSB1, ARHGAP23, IPO4

Transcription factor: FOSL1 (FOS like 1, AP-1 transcription factor subunit)
